GO term: AMP transmembrane transporter activity
Species: Candida albicans SC5314
Database: Gene Ontology annotations
Description: Enables the transfer of AMP, adenosine monophosphate, from one side of a membrane to the other.
Identifier: GO:0080122
Synonyms: adenosine monophosphate transmembrane transporter activity
Parent terms: is a adenine nucleotide transmembrane transporter activity; is a purine ribonucleotide transmembrane transporter activity
Aspect: molecular function
Evidence codes: IBA biological aspect of ancestor

Genes annotated directly (1):
- CAALFM_C304630WA (uncharacterized protein): enables, IBA
